GO term: guanosine tetraphosphate metabolic process
Species: Aspergillus nidulans FGSC A4
Database: Gene Ontology annotations
Description: The chemical reactions and pathways involving guanine tetraphosphate (5'-ppGpp-3'), a derivative of guanine riboside with four phosphates.
Identifier: GO:0015969
Synonyms: guanosine tetraphosphate (5'-ppGpp-3') metabolic process; guanosine tetraphosphate (5'-ppGpp-3') metabolism; guanosine tetraphosphate metabolism
Parent terms: is a purine ribonucleotide metabolic process; is a purine ribonucleoside bisphosphate metabolic process
Aspect: biological process
Evidence codes: IEA electronic annotation

Genes annotated directly (1):
- ANIA_07115 (RelA/SpoT domain-containing protein): involved in, IEA
